flavin adenine dinucleotide binding (GO:0050660)
Caenorhabditis elegans, WormEnrichr library GO Molecular Function 2018

Set type: genes annotated to a Gene Ontology molecular function

Genes (29):
- mtrr-1 (Methionine synthase reductase)
- prdh-1 (Proline dehydrogenase 1, mitochondrial)
- F15E6.6 (Xanthine dehydrogenase)
- ads-1 (Alkyldihydroxyacetonephosphate synthase)
- acox-1.1 (Acyl-coenzyme A oxidase acox-1.1)
- acox-1.4 (Acyl-coenzyme A oxidase acox-1.4)
- acox-1.2 (Acyl-coenzyme A oxidase acox-1.2)
- kmo-2 (FAD-binding domain-containing protein)
- hpo-19 (NADH-cytochrome b5 reductase)
- acox-1.3 (Acyl-coenzyme A oxidase acox-1.3)
- acox-3 (Acyl-coenzyme A oxidase acox-3)
- wah-1 (Pyr_redox_2 domain-containing protein)
- dhgd-1 (D-2-hydroxyglutarate dehydrogenase, mitochondrial)
- mtcu-2 (Protein MTO1 homolog, mitochondrial)
- kmo-1 (Kynurenine 3-monooxygenase)
- gad-3 (putative aldehyde oxidase gad-3)
- Y9C9A.16 (Sulfide:quinone oxidoreductase, mitochondrial)
- gsr-1 (Glutathione reductase, mitochondrial)
- sqrd-1 (FAD/NAD(P)-binding domain-containing protein;Pyr_redox_2 domain-containing protein;Sulfide:quinone oxidoreductase, mitochondrial)
- emb-8 (NADPH--cytochrome P450 reductase)
- F56C11.3 (Sulfhydryl oxidase)
- acox-1.6 (Acyl-coenzyme A oxidase)
- T05H4.4 (NADH-cytochrome b5 reductase)
- acox-1.5 (putative acyl-coenzyme A oxidase acox-1.5)
- fre-1 (NADPH-dependent diflavin oxidoreductase 1)
- cblc-1 (MMACHC-like protein)
- mthf-1 (putative methylenetetrahydrofolate reductase (NADPH))
- etfa-1 (putative electron transfer flavoprotein subunit alpha, mitochondrial)
- Y52B11A.3 (Cytochrome-b5 reductase;cytochrome-b5 reductase)
